Organism: Homo sapiens
Source: Harmonizome dataset TargetScan Predicted Conserved microRNA Targets
Set type: microRNA
Association: target gene-microRNA associations predicted using conserved miRNA seed sequences
Measurement: association by computational motif search

Genes (66):
HSPG2, ST3GAL2, SLC17A7, EEF1A2, MYL9, UBE2M, MDGA1, NCDN, MINK1, PCDHAC2, PCDHA9, PCDHA8, PCDHA5, PCDHA4, PCDHA7, PCDHA6, PCDHA3, PCDHA1, PCDHA2, PCDHAC1, PCDHA10, PCDHA11, PCDHA12, PCDHA13, GRIN2D,
ASH1L, VPS37D, HOXC10, DPF1, PRRT1, POU2F2, PITPNM3, CSMD2, CYTH2, KCNAB3, TLX2, ZNF385A, EPHB3, SLC12A5, NXPE3, PHLDB3, UNC13A, HOXB8, CYP4F22, AKT1S1, CASZ1, LMX1B, TGFB1, SBF1, CKM,
ARL4C, SLC25A35, JUNB, PODNL1, JUND, KLC2, PLEKHG5, POU3F1, ZBTB7B, NRGN, OTX1, PPFIA3, NEUROD2, CNP, GDF11, PAX2

Gene set: hsa-miR-663
microRNA 663a. microRNAs (miRNAs) are short (20-24 nt) non-coding RNAs that are involved in post-transcriptional regulation of gene expression in multicellular organisms by affecting both the stability and translation of mRNAs. miRNAs are transcribed by RNA polymerase II as part of capped and polyadenylated primary transcripts (pri-miRNAs) that can be either protein-coding or non-coding. The primary transcript is cleaved by the Drosha ribonuclease III enzyme to produce an approximately 70-nt stem-loop precursor miRNA (pre-miRNA), which is further cleaved by the cytoplasmic Dicer ribonuclease to generate the mature miRNA and antisense miRNA star (miRNA*) products. The mature miRNA is incorporated into a RNA-induced silencing complex (RISC), which recognizes target mRNAs through imperfect base pairing with the miRNA and most commonly results in translational inhibition or destabilization of the target mRNA. The RefSeq represents the predicted microRNA stem-loop. [provided by RefSeq, Sep 2009] (NCBI Entrez Gene Database, 724033)
Link: http://www.targetscan.org/cgi-bin/targetscan/vert_70/targetscan.cgi?mirg=hsa-miR-663
